Organism: Homo sapiens
Source: Enrichr library Rummagene signatures
Set type: gene sets mined from supplementary tables of open-access papers
Resource: https://rummagene.com/

Labelled up (12):
- CPNE4 (copine 4)
- DYRK2 (dual specificity tyrosine phosphorylation regulated kinase 2)
- ZC3H7B (zinc finger CCCH-type containing 7B)
- NAA50 (N-alpha-acetyltransferase 50, NatE catalytic subunit)
- REM2 (RRAD and GEM like GTPase 2)
- CNBP (CCHC-type zinc finger nucleic acid binding protein)
- FOXP4 (forkhead box P4)
- USP10 (ubiquitin specific peptidase 10)
- PAN3 (poly(A) specific ribonuclease subunit PAN3)
- NUFIP2 (nuclear FMR1 interacting protein 2)
- KCMF1 (potassium channel modulatory factor 1)
- CNOT2 (CCR4-NOT transcription complex subunit 2)

Gene list: PMC2896697-425939.f1.xls-UP-hsa-mir-1273
Study: PMC2896697
